Intervertebral disk calcification
Homo sapiens, Human Phenotype Ontology gene annotations

The presence of abnormal calcium deposition of the intervertebral disk.

Identifier: HP:0005645
Synonyms: Intervertebral disc calcification; Multiple intervertebral disc calcifications; Multiple intervertebral disk calcifications
Parent terms: is a Abnormal intervertebral disk morphology; is a Ectopic calcification

Genes with this phenotype in their diseases (3):
- HGD (homogentisate 1,2-dioxygenase): Alkaptonuria (ORPHA:56, very frequent)
- NT5E (5'-nucleotidase ecto): hereditary arterial and articular multiple calcification syndrome (OMIM:211800)
- COL9A1 (collagen type IX alpha 1 chain): epiphyseal dysplasia, multiple, 6 (OMIM:614135, 1/1)

Genes in whose patients this phenotype was looked for and not seen (1):
- ANKH (ANKH inorganic pyrophosphate transport regulator): craniometaphyseal dysplasia, autosomal dominant (OMIM:123000, 0/2)
